# DBPR114

Organism: Homo sapiens
Source: Probes & Drugs

Targets (7):
- AURKB (aurora kinase B): biochemical pActivity 7.89; cellular pActivity 7.89
- FLT3 (fms related receptor tyrosine kinase 3): cellular pActivity 7.72
- CSF1R (colony stimulating factor 1 receptor): cellular pActivity 7.72
- NTRK2 (neurotrophic receptor tyrosine kinase 2): biochemical pActivity 8.75
- AURKA (aurora kinase A): biochemical pActivity 8.22; cellular pActivity 7.96
- NTRK1 (neurotrophic receptor tyrosine kinase 1): biochemical pActivity 8.65; cellular pActivity 7.43
- NTRK3 (neurotrophic receptor tyrosine kinase 3): biochemical pActivity 9.68
